Organism: Homo sapiens
Source: DisGeNET, all sources
Class: Disease or Syndrome

Score 0.3 or more (42):
STAT1, ZAP70, CARMIL2, TFRC, DOCK8, MALT1, PIK3CD, IL2RG, STIM1, TTC7A, LIG4, PNP, DCLRE1C, CARD11, ORAI1, CD27, IKBKB, LCK, STK4, NHEJ1, RHOH, CD3G, CD70, CTLA4, IL2RA,
ITK, MSN, PGM3, PIK3R1, PRKDC, RFX5, STAT5A, STAT5B, TNFRSF4, UNC119, RECQL4, CORO1A, TRAC, ICOS, IL21R, ADA2, MAGT1

Score 0.1 to 0.3 (11):
RAG1, RAG2, RAC2, ACP5, AK2, BUB1B, MYH7, MYOC, PLAA, BCL11B, MYOCOS

Score below 0.1, mostly text-mined (33):
ADA, LRBA, RFXANK, ARPC1B, B2M, CDC42, DOCK2, ATN1, ERCC2, HLA-A, HLA-C, SP110, IFNG, IL17A, MTHFD1, NFKB1, NFKBIA, RMRP, WIPF1, RAD54L, IKBKG, RIPK1, BCL10, MTA2, ACTR2,
RASGRP1, IKZF1, ARPP21, ANGPTL2, LAT, POMP, AICDA, KNSTRN

Disease: Combined immunodeficiency
UMLS: C0494261
